Streptantibioticus cattleyicolor NRRL 8057 = DSM 46488: curated Gene Ontology annotations
Source: UniProt-GOA
Evidence codes: IDA direct assay; IMP mutant phenotype; NAS non-traceable author statement

4-chloro-allylglycine synthase activity (molecular function, GO:0062146)
- besC (4-chloro-allylglycine synthase): enables, IDA PMID:30867596

L-gamma-glutamyl-L-propargylglycine hydroxylase activity (molecular function, GO:0062148)
- besE (L-gamma-glutamyl-L-propargylglycine hydroxylase): enables, IDA PMID:30867596

L-lysine 4-chlorinase activity (molecular function, GO:0062147)
- besD (L-lysine 4-chlorinase): enables, IDA PMID:30867596

L-propargylglycine synthase activity (molecular function, GO:0062144)
- besB (L-2-amino-4-chloropent-4-enoate dechlorinase/desaturase): enables, IDA PMID:30867596

L-propargylglycine--L-glutamate ligase activity (molecular function, GO:0062145)
- besA (L-propargylglycine--L-glutamate ligase): enables, IDA PMID:30867596

fluoroacetaldehyde dehydrogenase (NAD+) activity (molecular function, GO:0033723)
- SCATT_09460 (Fluoroacetaldehyde dehydrogenase): enables, IDA PMID:11571203

pyridoxal phosphate binding (molecular function, GO:0030170)
- besB: enables, NAS PMID:30867596

L-beta-ethynylserine biosynthetic process (biological process, GO:0062142)
- besE: involved in, IMP PMID:30867596
- besB: involved in, IMP PMID:30867596
- besA: involved in, IMP PMID:30867596
- besD: involved in, IMP PMID:30867596
- besC: involved in, IMP PMID:30867596

L-propargylglycine biosynthetic process (biological process, GO:0062143)
- besB: involved in, IMP PMID:30867596
- besD: involved in, IMP PMID:30867596
- besC: involved in, IMP PMID:30867596

protein homotetramerization (biological process, GO:0051289)
- SCATT_09460: involved in, IDA PMID:11571203
